Organism: Mus musculus
Source: Enrichr library Allen Brain Atlas
Set type: genes expressed above or below the brain average in a brain structure
Resource: http://www.brain-map.org/

Up-regulated or higher (301):
Abcb8, Abhd2, Abo, Acaa2, Acacb, Acad8, Acadl, Acbd7, Ace, Acsl1, ADH1C, Ak7, Alkbh1, Alox12, Alpl, Als2, Apoe, Aqp1, Armc2, Asb14, Bbx, Bloc1s1, Bpifb2, Btbd16, C12ORF65,
C19ORF44, C1ORF228, C1ORF234, C1qb, C20ORF96, C2ORF40, C4ORF17, C8ORF4, C9ORF64, Ca14, Cab39l, Cacna2d4, Capn13, Ccdc125, Ccnd3, Cd3e, Cd74, Cdh5, Cenpk, Cenpp, Cep63, Cgnl1, Clcc1, Clcn7, Cldn1,
Cldn2, Cldn4, Clic6, Cmtm7, Cobll1, Col9a3, Colgalt1, Corin, Cpt1a, Crat, Crisp1, Ctnna1, Ctnnal1, Ctsc, Cyp20a1, Cyp2e1, Dchs1, Ddx3y, Dennd2b, Deptor, Dgat1, Dgkq, Dio1, Dnai3, Dnali1,
Dock7, Drc11, Dynlt4, Ebf2, Ech1, Efs, Egflam, Elavl1, Elovl7, Emx2, Eogt, Epas1, Epgn, Ephx1, Erlin2, Etfb, Eya2, Fam76b, Fancm, Fbxl13, Fgfr3, Fhip1a, Fign, Fmo4, Folr1,
Foxa3, Foxc1, Foxj1, Frat2, Fxyd1, Fzd4, Gabpa, Gcnt3, Gemin6, Glb1l3, Gltpd2, Gm2a, Gng5, Gnpda2, Gp1bb, Gpat3, Gpn3, Gpr101, Gpr62, Gprc5c, Grm6, Gys2, Hdac10, Hemk1, Hephl1,
Hnrnpa2b1, Hoxc9, Idh2, Ift70b, Igfbp2, Igfbp7, Iqck, Irag1, Irx4, Itgb5, Izumo1, Kcnk7, Kcp, Kdm2b, Kif26a, Krt18, Lamb2, Lamp3, Lax1, Lcn9, Lctl, Lhx4, Limd1, Lmo1, LOC100129924,
Lrrc36, Lrrc46, Lrrc63, Ly6g5b, Mapk15, Mapkap1, Mccc1, Mecom, Mep1a, Minpp1, Mov10l1, Mr1, Msx1, Mthfd2l, Mybph, Mzf1, Nbeal2, Ndp, Nek3, Neurl2, Nfya, Nmb, Nom1, Npc2, Npm3,
Nppc, Ntrk1, Nubp2, Nufip1, Oas1b, Oca2, Odad1, Oit3, Ooep, Or1d2, OR4C45, Or52d1, Osbpl1a, Osm, Otor, Ovch2, P2ry14, Parp4, Pbld1, Pbxip1, Pdgfrb, Pdpn, Phkb, Pipox, Pltp,
Pold4, Ppfibp2, Prelp, Prkaa2, Prpf40b, Prps2, Prss21, Prss41, Psd2, Ptgr2, Rad9b, Raver1, Rec8, Rgs5, Rhod, Rilp, Rln3, RNASET2, Rnf103, Rnf166, Rnh1, Rrm1, RSPH3, S100a8, Cd36,
Sema3b, Serpinb12, Serpinb7, Serpinf1, Slc24a5, Slc28a3, Slc2a1, Slc31a1, Slc4a5, Slc6a1, Slc6a20b, SLCO6A1, Smpdl3a, Snx6, Sod3, Sorbs3, Sostdc1, Sox5, Spag16, Spag4, Spata18, Spata24, Srsf9, Ss18, St6galnac2,
St8sia4, Steap1, Steap4, Sumo3, Sycp2, Syt4, Tab3, Tbc1d9, Tcn2, Tekt1, Terf2, Timp3, Tinag, Tjp3, Tln1, Tmco1, Tmem176b, Tmem204, Tmem205, Tmem212, Tmem232, Tmem67, Tmem72, Tmprss11a, Tns2,
Tor3a, Tph2, Tppp2, Trpm3, Tsen15, Tspan32, Tspan33, Ttc12, Ttr, Txnip, Ucn, Vcam1, Vps4b, Vwa3a, Vwa5b1, Wdhd1, Wdr17, Wdr54, Wdr86, Wfdc2, Wrap53, Ybx1, Zc3h8, Zfp69, ZNF275,
ZNF558

Down-regulated or lower (300):
A1cf, Aadat, Abtb2, Actl7a, Adam2, Adam23, Aebp2, Agpat5, Angel1, Ap4e1, Apoh, Araf, Arr3, Asrgl1, Atf7ip2, Atp23, Banp, Bcl2l11, Bet1l, C11ORF49, C11ORF54, C11ORF68, C12ORF45, C16ORF93, C17ORF74,
C1ORF111, C1ORF35, C1qtnf3, C8g, Cabyr, Cbx2, Ccdc12, Ccdc134, Ccdc154, Ccdc33, Ccdc9, Cd302, Cd53, Cd79a, Cdc20, Cdca5, Cdx1, Ceacam19, Cep290, Cep57l1, Cgrrf1, Cidec, Clhc1, Crem, Cryba1,
Crygc, Cwc15, Cwc27, Cwf19l1, CXORF56, CYP4A22, Ddx56, Dele1, Derl2, Dhx32, Dkkl1, Dmrt2, Dnm2, Dus1l, Dusp4, Dync1li1, Eif2ak1, Eif3m, Eif4ebp2, Epc2, Ern1, Esrp1, Esrp2, Extl3, Fam110a,
Fam111a, Fam32a, Fam98a, Fancd2, Fbln5, Fbxl20, Fgg, Fgl2, Fmo2, Fndc7, Foxo1, Ftsj1, Fzd1, Gabra5, Galnt13, Gc, Gdnf, Get4, Gin1, Golga4, Gpr155, Gpr156, Gpr34, Grhl1, Gtf2e2,
Guca2b, Hacd4, Hbs1l, Hhipl1, Hk2, Hoga1, Hs3st3a1, Hsd17b1, Hsd17b4, Htr7, Htra4, Icam2, Icam4, Igf2bp2, Il12a, Il17b, Il17rd, Il31ra, Itih1, Itprid1, Itprip, Katna1, Kbtbd4, Kcns2, KIAA2022,
Kif2c, Klhdc4, Klhl10, Krt1, Ky, Larp4b, LOC728637, Luc7l, Ly96, Lypd6, Mc2r, Mccc2, Mchr1, Mcoln2, Mdfi, Med25, Med26, Mettl22, Mettl4, Mfap3, Mical1, Mmp13, Mrpl36, Mrpl38, Mrpl51,
Mtmr2, Myl1, Nmi, Nags, Nanp, Nans, Nars2, Ncbp1, Nek2, Neto2, Neu3, Noc2l, Nol11, Nrap, Nrk, Nsmce4a, Nt5c, Nudt9, Nufip2, Nxnl1, Nxt1, Ogg1, Olah, Oplah, Or10s1,
OR1I1, Or52b2, Orc6, Osbpl10, Pah, Paqr3, Parp9, Pcdhb3, Pcdhgb2, Pcsk2, Pde8b, Pdzd8, Pfdn1, Phf23, Phtf1, Phtf2, Pik3cg, Pla2g15, Plekha1, Plekhf1, Plin5, Plk4, Poglut2, Polr2h, Pou4f2,
Ppil4, Prr23a1, Prr5, Prss33, Prss37, Psmd9, Tep1, Rab27a, Rab27b, Rad51ap1, Rarres1, Rbm12, Rbpjl, Rcsd1, Rfc4, Rfx7, Rnase10, Rnaseh2b, Zfp36, Rnps1, Ror1, Rpap2, Rpl18a, Rps6kb1, Rrm2,
Rtl1, Rwdd4a, Sack1a, Sap30bp, Satl1, Scamp2, Scly, Scn3a, Sele, Septin6, Serpina6, Serpinf2, Sertad2, Sf3b3, Sfxn2, Sgca, Sh3bp2, Sharpin, Sil1, Sirt7, Slamf6, Gda, Slc25a40, Slc30a8, Slc33a2,
Slc44a4, Slc50a1, Smc2, Smc4, Smc5, Sowahd, Sp6, Spata21, Spata9, Spem1, Spint1, Stambp, Svbp, Syngr4, Tert, Tgm4, Tgm5, Tiam2, Tlcd4, Tmem164, Tmem167, Tmem196, Tnfsf15, Tor1a, Tor1b,
Triap1, Ttc8, Ttl, Twf1, Ube2q2, Ung, Usp15, Vmo1, Vps37c, Vrk2, Vwde, Wdr19, Xpo7, Yipf4, Yipf7, Zbtb35, Zc3h10, Zcchc24, Zdhhc4, Zfand2b, Zfp422, Zfp467, Zic4, ZNF384, Zpld1

Gene list: posterodorsal tegmental nucleus
